competitive fitness: decreased (part 26 of 27)
Saccharomyces cerevisiae S288C, Saccharomyces Genome Database phenotype annotations

The ability of a mutant strain to grow or survive under conditions of direct competition with wild type or other mutants.

Child terms with annotated genes: competitive fitness: decreased (ethanol) (1102); competitive fitness: decreased (nystatin) (126); competitive fitness: decreased (sodium chloride) (94); competitive fitness: decreased (galactose) (20); competitive fitness: decreased (glucitol) (15)

Genes whose perturbation gives this phenotype, continued:
- YJR149W: null, competitive growth, minimal medium, Relative fitness score: 0.995 PMID:18622397
- YJR154W: null, systematic mutation set, alkaline conditions (pH 8) PMID:12140549
- YKE2: null, homozygous diploid, competitive growth, YPD, Relative fitness score: 0.859 PMID:15716499; null, competitive growth, minimal medium, Relative fitness score: 0.889 PMID:18622397; null, homozygous diploid, competitive growth, YPD PMID:23103169; 4 more
- YKE4: null, competitive growth, minimal medium, Relative fitness score: 0.986 PMID:18622397
- YKL031W: null, competitive growth, minimal medium, Relative fitness score: 0.979 PMID:18622397; null, homozygous diploid, competitive growth, synthetic oak exudate medium (OAK) PMID:23103169
- YKL033W-A: null, homozygous diploid, competitive growth, synthetic oak exudate medium (OAK) PMID:23103169
- YKL053W: null, competitive growth, minimal medium, Relative fitness score: 0.987 PMID:18622397; null, homozygous diploid, competitive growth, rich medium (YPD) w/6% ethanol (ETH) PMID:23103169; null, homozygous diploid, competitive growth, synthetic oak exudate medium (OAK) PMID:23103169
- YKL063C: null, homozygous diploid, competitive growth, synthetic complete medium (SC) PMID:23103169
- YKL066W: null, competitive growth, minimal medium, Relative fitness score: 0.978 PMID:18622397
- YKL069W: null, competitive growth, minimal medium, Relative fitness score: 0.777 PMID:18622397
- YKL107W: null, competitive growth, minimal medium, Relative fitness score: 0.999 PMID:18622397; null, homozygous diploid, competitive growth, synthetic oak exudate medium (OAK) PMID:23103169
- YKL115C: null, competitive growth, minimal medium, Relative fitness score: 0.983 PMID:18622397; null, homozygous diploid, competitive growth, YPD PMID:23103169; null, homozygous diploid, competitive growth, synthetic complete medium (SC) PMID:23103169; 1 more
- YKL118W: null, homozygous diploid, competitive growth, YPD PMID:23103169; null, homozygous diploid, competitive growth, glycerol medium (YPG) PMID:23103169; null, homozygous diploid, competitive growth, rich medium (YPD) w/6% ethanol (ETH) PMID:23103169; 2 more
- YKL136W: null, systematic mutation set, alkaline conditions (pH 8) PMID:12140549; null, competitive growth, minimal medium, Relative fitness score: 0.987 PMID:18622397; null, homozygous diploid, competitive growth, glycerol medium (YPG) PMID:23103169; 2 more
- YKL147C: null, homozygous diploid, competitive growth, synthetic oak exudate medium (OAK) PMID:23103169
- YKL162C: overexpression, competitive growth, decreased abundance within the barFLEX overexpression collection arrayed after 20 generations of poo PMID:23050238
- YKL169C: null, homozygous diploid, competitive growth, YPD PMID:23103169; null, homozygous diploid, competitive growth, glycerol medium (YPG) PMID:23103169; null, homozygous diploid, competitive growth, rich medium (YPD) w/6% ethanol (ETH) PMID:23103169; 2 more
- YKL202W: null, homozygous diploid, competitive growth, synthetic oak exudate medium (OAK) PMID:23103169
- YKL222C: null, competitive growth, minimal medium, Relative fitness score: 0.982 PMID:18622397; null, homozygous diploid, competitive growth, synthetic oak exudate medium (OAK) PMID:23103169
- YKR012C: null, competitive growth, minimal medium, Relative fitness score: 0.996 PMID:18622397
- YKR018C: overexpression, competitive growth, decreased abundance within the barFLEX overexpression collection arrayed after 20 generations of poo PMID:23050238
- YKR033C: null, competitive growth, minimal medium, Relative fitness score: 0.963 PMID:18622397; null, homozygous diploid, competitive growth, synthetic oak exudate medium (OAK) PMID:23103169
- YKR041W: null, homozygous diploid, competitive growth, synthetic complete medium (SC) PMID:23103169
- YKR047W: null, competitive growth, minimal medium, Relative fitness score: 0.982 PMID:18622397
- YKR073C: null, systematic mutation set, alkaline conditions (pH 8) PMID:12140549; null, homozygous diploid, competitive growth, YPD PMID:23103169; null, homozygous diploid, competitive growth, rich medium (YPD) w/6% ethanol (ETH) PMID:23103169; 1 more
- YKR104W: null, competitive growth, minimal medium, Relative fitness score: 0.972 PMID:18622397
- YKU70: null, systematic mutation set, synthetic complete medium (SC) PMID:12140549; null, competitive growth, minimal medium, Relative fitness score: 0.996 PMID:18622397; null, homozygous diploid, competitive growth, synthetic oak exudate medium (OAK) PMID:23103169; 1 more
- YKU80: null, homozygous diploid, competitive growth, synthetic oak exudate medium (OAK) PMID:23103169
- YLF2 (Ylf2p): null, competitive growth, minimal medium, Relative fitness score: 0.969 PMID:18622397
- YLH47: overexpression, competitive growth, decreased abundance within the barFLEX overexpression collection arrayed after 20 generations of poo PMID:23050238
- YLL020C: null, homozygous diploid, competitive growth, glycerol medium (YPG) PMID:23103169; null, homozygous diploid, competitive growth, rich medium (YPD) w/6% ethanol (ETH) PMID:23103169; null, homozygous diploid, competitive growth, synthetic complete medium (SC) PMID:23103169; 1 more
- YLL032C: null, competitive growth, minimal medium, Relative fitness score: 0.995 PMID:18622397
- YLL044W: null, homozygous diploid, competitive growth, YPD (16 h) PMID:16738548; null, competitive growth, minimal medium, Relative fitness score: 0.872 PMID:18622397; null, homozygous diploid, competitive growth, YPD PMID:23103169; 3 more
- YLL047W: null, competitive growth, minimal medium, Relative fitness score: 0.992 PMID:18622397
- YLL053C: null, competitive growth, minimal medium, Relative fitness score: 0.97 PMID:18622397
- YLL054C: overexpression, competitive growth, decreased abundance within the barFLEX overexpression collection arrayed after 20 generations of poo PMID:23050238
- YLR012C: null, competitive growth, minimal medium, Relative fitness score: 0.98 PMID:18622397
- YLR036C: null, competitive growth, minimal medium, Relative fitness score: 0.989 PMID:18622397
- YLR046C: null, competitive growth, minimal medium, Relative fitness score: 0.979 PMID:18622397; null, homozygous diploid, competitive growth, synthetic oak exudate medium (OAK) PMID:23103169
- YLR111W: null, homozygous diploid, competitive growth, YPD (16 h) PMID:16738548; null, competitive growth, minimal medium, Relative fitness score: 0.949 PMID:18622397; null, homozygous diploid, competitive growth, YPD PMID:23103169; 3 more
- YLR126C: null, systematic mutation set, synthetic complete medium (SC) PMID:12140549; null, systematic mutation set, synthetic medium (synthetic complete - thr medium) PMID:12140549
- YLR169W: null, competitive growth, minimal medium, Relative fitness score: 0.991 PMID:18622397; null, homozygous diploid, competitive growth, glycerol medium (YPG) PMID:23103169; null, homozygous diploid, competitive growth, synthetic oak exudate medium (OAK) PMID:23103169
- YLR171W: null, systematic mutation set, alkaline conditions (pH 8) PMID:12140549; null, competitive growth, minimal medium, Relative fitness score: 0.996 PMID:18622397; null, homozygous diploid, competitive growth, glycerol medium (YPG) PMID:23103169; 1 more
- YLR177W: null, systematic mutation set, synthetic complete medium (SC) PMID:12140549; overexpression, competitive growth, decreased abundance within the barFLEX overexpression collection arrayed after 20 generations of poo PMID:23050238
- YLR184W: null, competitive growth, minimal medium, Relative fitness score: 0.741 PMID:18622397; null, homozygous diploid, competitive growth, YPD PMID:23103169; null, homozygous diploid, competitive growth, glycerol medium (YPG) PMID:23103169; 3 more
- YLR202C: null, homozygous diploid, competitive growth, YPD PMID:23103169; null, homozygous diploid, competitive growth, glycerol medium (YPG) PMID:23103169; null, homozygous diploid, competitive growth, rich medium (YPD) w/6% ethanol (ETH) PMID:23103169; 1 more
- YLR217W: null, homozygous diploid, competitive growth, YPD (16 h) PMID:16738548; null, competitive growth, minimal medium, Relative fitness score: 0.969 PMID:18622397; null, homozygous diploid, competitive growth, YPD PMID:23103169; 1 more
- YLR225C: null, competitive growth, minimal medium, Relative fitness score: 0.985 PMID:18622397
- YLR232W: null, homozygous diploid, competitive growth, glycerol medium (YPG) PMID:23103169
- YLR235C: null, competitive growth, minimal medium, Relative fitness score: 0.855 PMID:18622397; null, homozygous diploid, competitive growth, YPD PMID:23103169; null, homozygous diploid, competitive growth, glycerol medium (YPG) PMID:23103169; 3 more
- YLR252W: null, systematic mutation set, synthetic medium (synthetic complete - trp medium) PMID:12140549; null, homozygous diploid, competitive growth, YPD PMID:23103169; null, homozygous diploid, competitive growth, glycerol medium (YPG) PMID:23103169; 1 more
- YLR255C: null, competitive growth, minimal medium, Relative fitness score: 0.983 PMID:18622397
- YLR257W: null, homozygous diploid, competitive growth, synthetic oak exudate medium (OAK) PMID:23103169
- YLR269C: null, competitive growth, minimal medium, Relative fitness score: 0.995 PMID:18622397; null, homozygous diploid, competitive growth, glycerol medium (YPG) PMID:23103169; null, homozygous diploid, competitive growth, conditions that mimic Phase II of a batch fermentation (equi PMID:24040173
- YLR278C: null, competitive growth, minimal medium, Relative fitness score: 0.983 PMID:18622397; null, homozygous diploid, competitive growth, rich medium (YPD) w/6% ethanol (ETH) PMID:23103169
- YLR279W: null, competitive growth, minimal medium, Relative fitness score: 0.993 PMID:18622397
- YLR280C: null, competitive growth, minimal medium, Relative fitness score: 0.998 PMID:18622397
- YLR294C: null, competitive growth, minimal medium, Relative fitness score: 0.998 PMID:18622397; null, homozygous diploid, competitive growth, glycerol medium (YPG) PMID:23103169; null, homozygous diploid, competitive growth, rich medium (YPD) w/6% ethanol (ETH) PMID:23103169
- YLR311C: null, competitive growth, minimal medium, Relative fitness score: 0.961 PMID:18622397
- YLR326W: null, competitive growth, minimal medium, Relative fitness score: 0.988 PMID:18622397
- YLR345W: null, homozygous diploid, competitive growth, glycerol medium (YPG) PMID:23103169; null, homozygous diploid, competitive growth, synthetic complete medium (SC) PMID:23103169; null, homozygous diploid, competitive growth, synthetic oak exudate medium (OAK) PMID:23103169; 1 more
- YLR349W: null, homozygous diploid, competitive growth, YPD (16 h) PMID:16738548; null, competitive growth, minimal medium, Relative fitness score: 0.999 PMID:18622397; null, homozygous diploid, competitive growth, rich medium (YPD) w/6% ethanol (ETH) PMID:23103169; 1 more
- YLR358C: null, homozygous diploid, competitive growth, YPD (16 h) PMID:16738548; null, homozygous diploid, competitive growth, YPD PMID:23103169; null, homozygous diploid, competitive growth, glycerol medium (YPG) PMID:23103169; 3 more
- YLR366W: null, competitive growth, minimal medium, Relative fitness score: 0.959 PMID:18622397; null, homozygous diploid, competitive growth, synthetic complete medium (SC) PMID:23103169
- YLR374C: null, homozygous diploid, competitive growth, YPD (16 h) PMID:16738548; null, competitive growth, minimal medium, Relative fitness score: 0.899 PMID:18622397; null, homozygous diploid, competitive growth, YPD PMID:23103169; 3 more
- YLR400W: null, competitive growth, minimal medium, Relative fitness score: 0.996 PMID:18622397
- YLR402W: null, homozygous diploid, competitive growth, YPD (16 h) PMID:16738548; null, competitive growth, minimal medium, Relative fitness score: 0.698 PMID:18622397; null, homozygous diploid, competitive growth, YPD PMID:23103169; 4 more
- YLR416C: null, competitive growth, minimal medium, Relative fitness score: 0.995 PMID:18622397
- YLR434C: null, competitive growth, minimal medium, Relative fitness score: 0.935 PMID:18622397
- YLR444C: null, competitive growth, minimal medium, Relative fitness score: 0.989 PMID:18622397; null, homozygous diploid, competitive growth, rich medium (YPD) w/6% ethanol (ETH) PMID:23103169; null, homozygous diploid, competitive growth, synthetic complete medium (SC) PMID:23103169; 1 more
- YLR456W: null, competitive growth, minimal medium, Relative fitness score: 0.956 PMID:18622397
- YLR460C: null, competitive growth, minimal medium, Relative fitness score: 0.972 PMID:18622397
- YMC1: null, competitive growth, minimal medium, Relative fitness score: 0.98 PMID:18622397; null, homozygous diploid, competitive growth, synthetic complete medium (SC) PMID:23103169
- YMC2: null, competitive growth, minimal medium, Relative fitness score: 0.975 PMID:18622397
- YMD8: null, competitive growth, minimal medium, Relative fitness score: 0.876 PMID:18622397; null, homozygous diploid, competitive growth, synthetic oak exudate medium (OAK) PMID:23103169
- YME1: null, homozygous diploid, competitive growth, YPD (16 h) PMID:16738548; null, competitive growth, minimal medium, Relative fitness score: 0.516 PMID:18622397; overexpression, competitive growth, decreased abundance within the barFLEX overexpression collection arrayed after 20 generations of poo PMID:23050238; 3 more
- YME2: null, competitive growth, minimal medium, Relative fitness score: 0.999 PMID:18622397
- YML003W: null, competitive growth, minimal medium, Relative fitness score: 0.998 PMID:18622397
- YML009C-A: null, competitive growth, minimal medium, Relative fitness score: 0.944 PMID:18622397; null, homozygous diploid, competitive growth, YPD PMID:23103169; null, homozygous diploid, competitive growth, glycerol medium (YPG) PMID:23103169; 3 more
- YML009W-B: null, homozygous diploid, competitive growth, YPD (16 h) PMID:16738548; null, homozygous diploid, competitive growth, YPD PMID:23103169; null, homozygous diploid, competitive growth, glycerol medium (YPG) PMID:23103169; 3 more
- YML012C-A: null, homozygous diploid, competitive growth, YPD (16 h) PMID:16738548; null, competitive growth, minimal medium, Relative fitness score: 0.403 PMID:18622397; null, homozygous diploid, competitive growth, YPD PMID:23103169; 4 more
- YML018C: null, competitive growth, minimal medium, Relative fitness score: 0.996 PMID:18622397
- YML034C-A: null, competitive growth, minimal medium, Relative fitness score: 0.95 PMID:18622397; null, homozygous diploid, competitive growth, rich medium (YPD) w/6% ethanol (ETH) PMID:23103169; null, homozygous diploid, competitive growth, synthetic complete medium (SC) PMID:23103169; 1 more
- YML053C: null, homozygous diploid, competitive growth, synthetic complete medium (SC) PMID:23103169; null, homozygous diploid, competitive growth, conditions that mimic Phase II of a batch fermentation (equi PMID:24040173
- YML057C-A: null, competitive growth, minimal medium, Relative fitness score: 0.994 PMID:18622397; null, homozygous diploid, competitive growth, synthetic complete medium (SC) PMID:23103169
- YML084W: null, homozygous diploid, competitive growth, synthetic oak exudate medium (OAK) PMID:23103169
- YML089C: null, homozygous diploid, competitive growth, glycerol medium (YPG) PMID:23103169; null, homozygous diploid, competitive growth, rich medium (YPD) w/6% ethanol (ETH) PMID:23103169
- YML090W: null, competitive growth, minimal medium, Relative fitness score: 0.956 PMID:18622397; null, homozygous diploid, competitive growth, glycerol medium (YPG) PMID:23103169; null, homozygous diploid, competitive growth, rich medium (YPD) w/6% ethanol (ETH) PMID:23103169; 1 more
- YML094C-A: null, homozygous diploid, competitive growth, YPD (16 h) PMID:16738548; null, homozygous diploid, competitive growth, YPD PMID:23103169; null, homozygous diploid, competitive growth, glycerol medium (YPG) PMID:23103169; 2 more
- YML096W: null, competitive growth, minimal medium, Relative fitness score: 0.974 PMID:18622397; null, homozygous diploid, competitive growth, synthetic complete medium (SC) PMID:23103169
- YML100W-A (uncharacterized protein): null, homozygous diploid, competitive growth, glycerol medium (YPG) PMID:23103169
- YML101C-A: null, competitive growth, minimal medium, Relative fitness score: 0.878 PMID:18622397; null, homozygous diploid, competitive growth, YPD PMID:23103169; null, homozygous diploid, competitive growth, glycerol medium (YPG) PMID:23103169; 1 more
- YML108W (uncharacterized protein): null, competitive growth, minimal medium, Relative fitness score: 0.977 PMID:18622397; null, homozygous diploid, competitive growth, glycerol medium (YPG) PMID:23103169; null, homozygous diploid, competitive growth, synthetic complete medium (SC) PMID:23103169
- YML116W-A: null, systematic mutation set, alkaline conditions (pH 8) PMID:12140549; null, homozygous diploid, competitive growth, rich medium (YPD) w/6% ethanol (ETH) PMID:23103169; null, homozygous diploid, competitive growth, synthetic oak exudate medium (OAK) PMID:23103169
- YML119W (uncharacterized protein): null, competitive growth, minimal medium, Relative fitness score: 0.995 PMID:18622397; null, homozygous diploid, competitive growth, glycerol medium (YPG) PMID:23103169; null, homozygous diploid, competitive growth, conditions that mimic Phase II of a batch fermentation (equi PMID:24040173
- YML122C: null, homozygous diploid, competitive growth, YPD (16 h) PMID:16738548; null, competitive growth, minimal medium, Relative fitness score: 0.981 PMID:18622397; null, homozygous diploid, competitive growth, glycerol medium (YPG) PMID:23103169; 2 more
- YML131W: null, competitive growth, minimal medium, Relative fitness score: 0.997 PMID:18622397; overexpression, competitive growth, decreased abundance within the barFLEX overexpression collection arrayed after 20 generations of poo PMID:23050238
- YMR007W: null, competitive growth, minimal medium, Relative fitness score: 0.992 PMID:18622397; null, homozygous diploid, competitive growth, synthetic oak exudate medium (OAK) PMID:23103169; null, homozygous diploid, competitive growth, conditions that mimic Phase II of a batch fermentation (equi PMID:24040173
- YMR027W: null, competitive growth, minimal medium, Relative fitness score: 0.995 PMID:18622397; null, homozygous diploid, competitive growth, glycerol medium (YPG) PMID:23103169
- YMR031W-A: null, homozygous diploid, competitive growth, YPD PMID:23103169; null, homozygous diploid, competitive growth, glycerol medium (YPG) PMID:23103169; null, homozygous diploid, competitive growth, rich medium (YPD) w/6% ethanol (ETH) PMID:23103169; 1 more
- YMR052C-A: null, competitive growth, minimal medium, Relative fitness score: 0.975 PMID:18622397; null, homozygous diploid, competitive growth, glycerol medium (YPG) PMID:23103169; null, homozygous diploid, competitive growth, synthetic oak exudate medium (OAK) PMID:23103169
- YMR057C: null, competitive growth, minimal medium, Relative fitness score: 0.966 PMID:18622397; null, homozygous diploid, competitive growth, glycerol medium (YPG) PMID:23103169
- YMR075C-A: null, competitive growth, minimal medium, Relative fitness score: 0.934 PMID:18622397; null, homozygous diploid, competitive growth, rich medium (YPD) w/6% ethanol (ETH) PMID:23103169; null, homozygous diploid, competitive growth, synthetic complete medium (SC) PMID:23103169
- YMR085W: null, competitive growth, minimal medium, Relative fitness score: 0.993 PMID:18622397
- YMR099C: null, systematic mutation set, alkaline conditions (pH 8) PMID:12140549; null, competitive growth, minimal medium, Relative fitness score: 0.984 PMID:18622397; null, homozygous diploid, competitive growth, synthetic oak exudate medium (OAK) PMID:23103169
- YMR1: null, competitive growth, minimal medium, Relative fitness score: 0.963 PMID:18622397
- YMR114C: null, competitive growth, minimal medium, Relative fitness score: 0.995 PMID:18622397
- YMR119W-A: null, competitive growth, minimal medium, Relative fitness score: 0.996 PMID:18622397
- YMR122C: null, competitive growth, minimal medium, Relative fitness score: 0.982 PMID:18622397; null, homozygous diploid, competitive growth, synthetic oak exudate medium (OAK) PMID:23103169
- YMR135W-A: null, systematic mutation set, synthetic medium (minimal +his/leu/ura medium) PMID:12140549; null, systematic mutation set, synthetic medium (synthetic complete - lys medium) PMID:12140549; null, homozygous diploid, competitive growth, synthetic complete medium (SC) PMID:23103169; 1 more
- YMR141C: null, homozygous diploid, competitive growth, synthetic oak exudate medium (OAK) PMID:23103169
- YMR153C-A: null, competitive growth, minimal medium, Relative fitness score: 0.99 PMID:18622397
- YMR158W-B: null, competitive growth, minimal medium, Relative fitness score: 0.999 PMID:18622397
- YMR181C (uncharacterized protein): null, competitive growth, minimal medium, Relative fitness score: 0.959 PMID:18622397
- YMR187C: null, competitive growth, minimal medium, Relative fitness score: 0.995 PMID:18622397
- YMR193C-A: null, homozygous diploid, competitive growth, YPD (16 h) PMID:16738548; null, competitive growth, minimal medium, Relative fitness score: 0.939 PMID:18622397; null, homozygous diploid, competitive growth, YPD PMID:23103169; 2 more
- YMR206W (uncharacterized protein): null, competitive growth, minimal medium, Relative fitness score: 0.999 PMID:18622397
- YMR209C: null, systematic mutation set, alkaline conditions (pH 8) PMID:12140549
- YMR245W: null, homozygous diploid, competitive growth, glycerol medium (YPG) PMID:23103169
- YMR253C: null, homozygous diploid, competitive growth, conditions that mimic Phase II of a batch fermentation (equi PMID:24040173
- YMR294W-A: null, homozygous diploid, competitive growth, synthetic complete medium (SC) PMID:23103169
- YMR304C-A: null, competitive growth, minimal medium, Relative fitness score: 0.993 PMID:18622397
- YMR306C-A: null, competitive growth, minimal medium, Relative fitness score: 0.994 PMID:18622397
- YMR315W: null, homozygous diploid, competitive growth, YPD PMID:23103169; null, homozygous diploid, competitive growth, glycerol medium (YPG) PMID:23103169; null, homozygous diploid, competitive growth, rich medium (YPD) w/6% ethanol (ETH) PMID:23103169
- YMR316C-A: null, competitive growth, minimal medium, Relative fitness score: 0.967 PMID:18622397
- YMR316C-B: null, competitive growth, minimal medium, Relative fitness score: 0.994 PMID:18622397; null, homozygous diploid, competitive growth, glycerol medium (YPG) PMID:23103169
- YMR320W: null, competitive growth, minimal medium, Relative fitness score: 0.987 PMID:18622397
- YND1: null, systematic mutation set, alkaline conditions (pH 8) PMID:12140549; null, homozygous diploid, competitive growth, rich medium (YPD) w/6% ethanol (ETH) PMID:23103169
- YNG1: null, homozygous diploid, competitive growth, rich medium (YPD) w/6% ethanol (ETH) PMID:23103169
- YNK1: null, homozygous diploid, competitive growth, glycerol medium (YPG) PMID:23103169; null, homozygous diploid, competitive growth, conditions that mimic Phase II of a batch fermentation (equi PMID:24040173
- YNL013C: null, competitive growth, minimal medium, Relative fitness score: 0.995 PMID:18622397
- YNL034W: null, competitive growth, minimal medium, Relative fitness score: 0.986 PMID:18622397
- YNL040W: null, competitive growth, minimal medium, Relative fitness score: 0.972 PMID:18622397
- YNL043C: null, competitive growth, minimal medium, Relative fitness score: 0.997 PMID:18622397; null, homozygous diploid, competitive growth, synthetic oak exudate medium (OAK) PMID:23103169
- YNL046W: null, systematic mutation set, synthetic medium (minimal +his/leu/ura medium) PMID:12140549
- YNL057W: null, competitive growth, minimal medium, Relative fitness score: 0.996 PMID:18622397
- YNL058C: null, competitive growth, minimal medium, Relative fitness score: 0.98 PMID:18622397; null, homozygous diploid, competitive growth, rich medium (YPD) w/6% ethanol (ETH) PMID:23103169
- YNL089C: null, competitive growth, minimal medium, Relative fitness score: 0.977 PMID:18622397; null, homozygous diploid, competitive growth, synthetic oak exudate medium (OAK) PMID:23103169
- YNL095C: null, competitive growth, minimal medium, Relative fitness score: 0.974 PMID:18622397
- YNL108C: null, systematic mutation set, synthetic complete medium (SC) PMID:12140549; null, competitive growth, minimal medium, Relative fitness score: 0.972 PMID:18622397
- YNL109W: null, homozygous diploid, competitive growth, YPD (16 h) PMID:16738548; null, competitive growth, minimal medium, Relative fitness score: 0.999 PMID:18622397; null, homozygous diploid, competitive growth, YPD PMID:23103169; 2 more
- YNL115C: null, homozygous diploid, competitive growth, rich medium (YPD) w/6% ethanol (ETH) PMID:23103169; null, homozygous diploid, competitive growth, synthetic oak exudate medium (OAK) PMID:23103169
- YNL120C: null, homozygous diploid, competitive growth, YPD (16 h) PMID:16738548; null, competitive growth, minimal medium, Relative fitness score: 0.859 PMID:18622397; null, homozygous diploid, competitive growth, YPD PMID:23103169; 4 more
- YNL134C: null, competitive growth, minimal medium, Relative fitness score: 0.986 PMID:18622397
- YNL140C: null, competitive growth, minimal medium, Relative fitness score: 0.932 PMID:18622397; null, homozygous diploid, competitive growth, YPD PMID:23103169; null, homozygous diploid, competitive growth, glycerol medium (YPG) PMID:23103169; 3 more
- YNL143C: null, competitive growth, minimal medium, Relative fitness score: 0.974 PMID:18622397
- YNL170W: null, systematic mutation set PMID:12140549; null, competitive growth, minimal medium, Relative fitness score: 0.972 PMID:18622397; null, homozygous diploid, competitive growth, YPD PMID:23103169; 3 more
- YNL171C: null, competitive growth, minimal medium, Relative fitness score: 0.834 PMID:18622397
- YNL179C: null, competitive growth, minimal medium, Relative fitness score: 0.976 PMID:18622397; null, homozygous diploid, competitive growth, glycerol medium (YPG) PMID:23103169; null, homozygous diploid, competitive growth, rich medium (YPD) w/6% ethanol (ETH) PMID:23103169; 2 more
- YNL184C: null, homozygous diploid, competitive growth, YPD (16 h) PMID:16738548; null, homozygous diploid, competitive growth, YPD PMID:23103169; null, homozygous diploid, competitive growth, glycerol medium (YPG) PMID:23103169; 3 more
- YNL190W: null, competitive growth, minimal medium, Relative fitness score: 0.996 PMID:18622397; null, homozygous diploid, competitive growth, glycerol medium (YPG) PMID:23103169
- YNL194C: null, competitive growth, minimal medium, Relative fitness score: 0.98 PMID:18622397
- YNL198C: null, competitive growth, minimal medium, Relative fitness score: 0.748 PMID:18622397; null, homozygous diploid, competitive growth, YPD PMID:23103169; null, homozygous diploid, competitive growth, rich medium (YPD) w/6% ethanol (ETH) PMID:23103169; 2 more
- YNL205C: null, competitive growth, minimal medium, Relative fitness score: 0.98 PMID:18622397; null, homozygous diploid, competitive growth, synthetic oak exudate medium (OAK) PMID:23103169
- YNL208W: null, competitive growth, minimal medium, Relative fitness score: 0.99 PMID:18622397
- YNL226W: null, systematic mutation set, alkaline conditions (pH 8) PMID:12140549; null, homozygous diploid, competitive growth, YPD (16 h) PMID:16738548; null, competitive growth, minimal medium, Relative fitness score: 0.838 PMID:18622397; 5 more
- YNL228W: null, competitive growth, minimal medium, Relative fitness score: 0.903 PMID:18622397; null, homozygous diploid, competitive growth, YPD PMID:23103169; null, homozygous diploid, competitive growth, glycerol medium (YPG) PMID:23103169; 3 more
- YNL234W: null, competitive growth, minimal medium, Relative fitness score: 0.995 PMID:18622397
- YNL235C: null, competitive growth, minimal medium, Relative fitness score: 0.955 PMID:18622397; null, homozygous diploid, competitive growth, glycerol medium (YPG) PMID:23103169; null, homozygous diploid, competitive growth, synthetic oak exudate medium (OAK) PMID:23103169
- YNL266W: null, competitive growth, minimal medium, Relative fitness score: 0.997 PMID:18622397
- YNL285W: null, systematic mutation set, alkaline conditions (pH 8) PMID:12140549; null, systematic mutation set, synthetic medium (minimal +his/leu/ura medium) PMID:12140549; null, competitive growth, minimal medium, Relative fitness score: 0.994 PMID:18622397
- YNL296W: null, competitive growth, minimal medium, Relative fitness score: 0.965 PMID:18622397; null, homozygous diploid, competitive growth, YPD PMID:23103169; null, homozygous diploid, competitive growth, glycerol medium (YPG) PMID:23103169; 3 more
- YNL320W: null, competitive growth, minimal medium, Relative fitness score: 0.982 PMID:18622397
- YNL324W: null, competitive growth, minimal medium, Relative fitness score: 0.926 PMID:18622397; null, homozygous diploid, competitive growth, synthetic oak exudate medium (OAK) PMID:23103169
- YNR005C: null, competitive growth, minimal medium, Relative fitness score: 0.892 PMID:18622397; null, homozygous diploid, competitive growth, rich medium (YPD) w/6% ethanol (ETH) PMID:23103169; null, homozygous diploid, competitive growth, synthetic complete medium (SC) PMID:23103169
- YNR025C: null, homozygous diploid, competitive growth, YPD PMID:23103169; null, homozygous diploid, competitive growth, glycerol medium (YPG) PMID:23103169; null, homozygous diploid, competitive growth, rich medium (YPD) w/6% ethanol (ETH) PMID:23103169; 1 more
- YNR042W: null, competitive growth, minimal medium, Relative fitness score: 0.968 PMID:18622397; null, homozygous diploid, competitive growth, YPD PMID:23103169; null, homozygous diploid, competitive growth, glycerol medium (YPG) PMID:23103169; 2 more
- YNR048W: null, competitive growth, minimal medium, Relative fitness score: 0.993 PMID:18622397
- YNR065C: null, competitive growth, minimal medium, Relative fitness score: 0.999 PMID:18622397
- YNR066C: null, competitive growth, minimal medium, Relative fitness score: 0.991 PMID:18622397
- YNR071C: null, competitive growth, minimal medium, Relative fitness score: 0.863 PMID:18622397
